GO0002162 dystroglycan binding
Mus musculus, miEAA, miRWalk GO mature

microRNAs (7):
- mmu-let-7b-5p
- mmu-miR-136-5p
- mmu-miR-17-5p
- mmu-miR-26a-5p
- mmu-miR-340-5p
- mmu-miR-362-5p
- mmu-miR-541-5p
